negative regulation of vascular endothelial growth factor production
Macaca mulatta, Gene Ontology annotations

Any process that stops, prevents or reduces the frequency, rate or extent of vascular endothelial growth factor production.

Identifier: GO:1904046
Synonyms: down regulation of vascular endothelial growth factor production; down regulation of VEGF production; down-regulation of vascular endothelial growth factor production; down-regulation of VEGF production; downregulation of vascular endothelial growth factor production; downregulation of VEGF production
Parent terms: is a negative regulation of cytokine production; is a regulation of vascular endothelial growth factor production
Regulates: negatively regulates vascular endothelial growth factor production
Aspect: biological process
Evidence codes: IEA electronic annotation

Genes annotated directly (1):
- SARS1 (seryl-tRNA synthetase 1): involved in, IEA
